borderline personality disorder
Homo sapiens, Harmonizome dataset DISEASES Text-mining Gene-Disease Association Evidence Scores

A personality disorder that involves a prolonged disturbance of personality function characterized by depth and variability of moods. (Human Disease Ontology, DOID_10930)

Set type: disease
Association: gene-disease associations from automated text-mining of biomedical literature
Measurement: association by text-mining

Genes (98):
ZAN, SLC6A4, GOLPH3, CLPS, TPH1, CGA, NAA50, FLNA, GAN, MAOA, HTR1B, HTR2A, OXT, TRH, NXF5, COMT, SLC6A3, NXF1, SPAG5, PEG10, APBA3, NXF2, NXF2B, TENM4, HTR2C,
HTR1A, NPAS4, MRPL49, NPS, AVPR1A, NINJ2, NR3C1, APBA2, NRXN3, PNP, BDNF, ELP1, GABRA1, AMY1B, AMY1C, AMY1A, TPH2, SMUG1, ANK3, SHB, DRD4, DBI, RNASE2, SCN9A, DDC,
CRH, HLCS, CLOCK, ADAR, SPSB1, HOXD13, AGPS, BCO1, GRIN2B, CACNA1C, FKBP5, KLHL27, MCF2, SRMS, GNB1, PRL, CHD7, TXNL4B, SLITRK1, KNTC1, OXTR, OPRM1, POMC, MAOB, NTSR1,
ARRB1, DRD2, GNB3, TPT1, APP, ADO, ADH1B, MFGE8, IL6, SCN3A, GRIA1, TWNK, GNA15, ILK, SLC5A8, SCN8A, GNA11, TACR1, ALDH2, GATA4, PYY, TNF, LEP
